microRNA set: Malignant peripheral nerve sheath tumor
Species: Homo sapiens
Database: miEAA, MNDR precursor

microRNAs (1):
hsa-mir-30d
